Compound: alendronate
Species: Homo sapiens
Database: DSigDB
Evidence: approved drug, ChEMBL activity

Targets (1):
- PTPRC (protein tyrosine phosphatase receptor type C)
